# cornea development in camera-type eye

Organism: Danio rerio
Source: Gene Ontology annotations
Aspect: biological process
Evidence codes: IEA electronic annotation; IMP mutant phenotype

The progression of the cornea over time, from its formation to the mature structure. The cornea is the transparent structure that covers the anterior of the eye.

Genes annotated directly (5):
- mab21l1 (mab-21-like 1): acts upstream of or within, IMP PMID:33570754 | involved in, IEA
- mab21l2 (mab-21-like 2): acts upstream of or within, IMP PMID:31037784 | involved in, IEA
- pax6b (paired box 6b): acts upstream of or within, IMP PMID:25692557
- pitx2 (paired-like homeodomain 2): acts upstream of or within, IMP PMID:27297886; IMP PMID:29506241
- znf469 (zinc finger protein 469): acts upstream of or within, IMP PMID:37256609

Identifier: GO:0061303
Parent terms: is a animal gross anatomical part developmental process; part of camera-type eye development
